# pigment dispersion syndrome

Organism: Drosophila melanogaster
Source: Alliance of Genome Resources disease annotations
Evidence codes: IEA electronic annotation

An eye disease characterized by slit-like depigmented areas of the iris with up to 50% of patients going on to develop glaucoma.

Associated genes (1):
- Mp (Multiplexin): implicated via orthology, IEA based on Col18a1 (Mmu)

Identifier: DOID:0060680
Synonyms: glaucoma-related pigment dispersion syndrome; GPDS1; PDS; pigment-dispersion type glaucoma
Parent terms: is a open-angle glaucoma; is a syndrome
